Nkx2-5 (NK2 homeobox 5)
Mus musculus, TFLink, small-scale evidence

Targets (26):
- Adora1 (adenosine A1 receptor): inferred by curator [TRRUST]; PMID 29087512, 10318839
- Calr (calreticulin): chromatin immunoprecipitation assay, inferred by curator [GTRD, TRRUST]; PMID 29087512, 27924024, 18765291
- Etv2 (ets variant 2): inferred by curator [TRRUST]; PMID 19129488, 29087512
- Fgf10 (fibroblast growth factor 10): inferred by curator [TRRUST]; PMID 29087512, 23093675
- Gjc1 (gap junction protein, gamma 1): chromatin immunoprecipitation assay, inferred by curator [GTRD, TRRUST]; PMID 15850572, 29087512, 27924024
- Gjd3 (gap junction protein, delta 3): inferred by curator [TRRUST]; PMID 15850572, 29087512
- Hand1 (heart and neural crest derivatives expressed 1): inferred by curator [TRRUST]; PMID 29087512, 10021345
- Hexim1 (hexamethylene bis-acetamide inducible 1): inferred by curator [TRRUST]; PMID 29087512, 12119119
- Id2 (inhibitor of DNA binding 2): chromatin immunoprecipitation assay, inferred by curator [GTRD, TRRUST]; PMID 27924024, 17604724, 29087512, 17559079
- Ifi204 (interferon activated gene 204): inferred by curator [TRRUST]; PMID 29087512, 16556596
- Jarid2 (jumonji and AT-rich interaction domain containing 2): chromatin immunoprecipitation assay, inferred by curator [GTRD, TRRUST]; PMID 29087512, 27924024, 20549724
- Lrrc10 (leucine rich repeat containing 10): chromatin immunoprecipitation assay, inferred by curator [GTRD, TRRUST]; PMID 29087512, 23751912, 27924024
- Mef2c (myocyte enhancer factor 2C): chromatin immunoprecipitation assay, inferred by curator [GTRD, TRRUST]; PMID 29087512, 27924024, 10021345
- Mov10l1 (Mov10 like RISC complex RNA helicase 1): inferred by curator [TRRUST]; PMID 29087512, 12754203
- Msx2 (msh homeobox 2): inferred by curator [TRRUST]; PMID 29087512, 10021345
- Mycn (Mycn proto-oncogene, bHLH transcription factor): inferred by curator [TRRUST]; PMID 29087512, 10021345
- Myl2 (myosin, light polypeptide 2, regulatory, cardiac, slow): chromatin immunoprecipitation assay, inferred by curator [GTRD, TRRUST]; PMID 29087512, 27924024, 10021345
- Myocd (myocardin): chromatin immunoprecipitation assay, inferred by curator [GTRD, TRRUST]; PMID 27924024, 29087512, 21402709, 24133205
- Nppa (natriuretic peptide type A): inferred by curator [TRRUST]; PMID 11572777, 10075728, 29087512, 10021345
- Nppb (natriuretic peptide type B): inferred by curator [TRRUST]; PMID 29087512, 10021345
- Pitx2 (paired-like homeodomain transcription factor 2): inferred by curator [TRRUST]; PMID 16556915, 29087512
- Smpx (small muscle protein, X-linked): chromatin immunoprecipitation assay, inferred by curator [GTRD, TRRUST]; PMID 27924024, 29087512, 11381084
- Tbx5 (T-box 5): inferred by curator [TRRUST]; PMID 19586889, 29087512
- Tll1 (tolloid-like): inferred by curator [TRRUST]; PMID 29087512, 19366374
- Tlx2 (T cell leukemia, homeobox 2): inferred by curator [TRRUST]; PMID 29087512, 11455387
- Trp53 (transformation related protein 53): chromatin immunoprecipitation assay, inferred by curator [GTRD, TRRUST]; PMID 25677450, 29087512, 27924024
